PMC10103953-media-2.xlsx-up-gene
Homo sapiens, Enrichr library Rummagene signatures

Study: PMC10103953
Set type: gene sets mined from supplementary tables of open-access papers
Resource: https://rummagene.com/

Labelled up (111):
- ACTA2 (actin alpha 2, smooth muscle)
- ACTG2 (actin gamma 2, smooth muscle)
- AGPAT5 (1-acylglycerol-3-phosphate O-acyltransferase 5)
- AKR1B1 (aldo-keto reductase family 1 member B)
- ANKRD10 (ankyrin repeat domain 10)
- ANO1 (anoctamin 1)
- APOE (apolipoprotein E)
- BAG3 (BAG cochaperone 3)
- BST2 (bone marrow stromal cell antigen 2)
- C2CD4B (C2 calcium dependent domain containing 4B)
- CAV1 (caveolin 1)
- CCND2 (cyclin D2)
- CCNL1 (cyclin L1)
- CDKN1A (cyclin dependent kinase inhibitor 1A)
- CHD2 (chromodomain helicase DNA binding protein 2)
- CHIC2 (cysteine rich hydrophobic domain 2)
- CLMP (CXADR like cell adhesion molecule)
- CNBP (CCHC-type zinc finger nucleic acid binding protein)
- COL17A1 (collagen type XVII alpha 1 chain)
- CPNE8 (copine 8)
- CRYAB (crystallin alpha B)
- CSRP2 (cysteine and glycine rich protein 2)
- CTNNAL1 (catenin alpha like 1)
- CXCL1 (C-X-C motif chemokine ligand 1)
- CXCL2 (C-X-C motif chemokine ligand 2)
- CXCL3 (C-X-C motif chemokine ligand 3)
- DDIT3 (DNA damage inducible transcript 3)
- DKK3 (dickkopf Wnt signaling pathway inhibitor 3)
- EGR1 (early growth response 1)
- EPAS1 (endothelial PAS domain protein 1)
- FAT1 (FAT atypical cadherin 1)
- FGF2 (fibroblast growth factor 2)
- FOS (Fos proto-oncogene, AP-1 transcription factor subunit)
- FTH1 (ferritin heavy chain 1)
- FTL (ferritin light chain)
- GADD45A (growth arrest and DNA damage inducible alpha)
- GCLM (glutamate-cysteine ligase modifier subunit)
- GEM (GTP binding protein overexpressed in skeletal muscle)
- GPC1 (glypican 1)
- GSTO1 (glutathione S-transferase omega 1)
- GYPC (glycophorin C (Gerbich blood group))
- HBEGF (heparin binding EGF like growth factor)
- HINT1 (histidine triad nucleotide binding protein 1)
- HIVEP1 (HIVEP zinc finger 1)
- HIVEP2 (HIVEP zinc finger 2)
- HMOX1 (heme oxygenase 1)
- HSP90B1 (heat shock protein 90 beta family member 1)
- HSP90B2P (heat shock protein 90 beta family member 2, pseudogene)
- HSPD1 (heat shock protein family D (Hsp60) member 1)
- HYCC1 (hyccin PI4KA lipid kinase complex subunit 1)
- ICAM1 (intercellular adhesion molecule 1)
- IFRD1 (interferon related developmental regulator 1)
- IL6 (interleukin 6)
- INSIG1 (insulin induced gene 1)
- KDM6B (lysine demethylase 6B)
- KIF1A (kinesin family member 1A)
- KRT14 (keratin 14)
- KRT17 (keratin 17)
- KRT5 (keratin 5)
- LGALS1 (galectin 1)
- LIF (LIF interleukin 6 family cytokine)
- LY6K (lymphocyte antigen 6 family member K)
- LYAR (Ly1 antibody reactive)
- MAB21L4 (mab-21 like 4)
- MAP2K3 (mitogen-activated protein kinase kinase 3)
- MMP14 (matrix metallopeptidase 14)
- MNDA (myeloid cell nuclear differentiation antigen)
- MT1X (metallothionein 1X)
- MT2A (metallothionein 2A)
- NASP (nuclear autoantigenic sperm protein)
- NFIL3 (nuclear factor, interleukin 3 regulated)
- NFKB1 (nuclear factor kappa B subunit 1)
- NIBAN1 (niban apoptosis regulator 1)
- NRP2 (neuropilin 2)
- NUCLEOLIN (nucleolin multifunctional protein)
- NXN (nucleoredoxin)
- NXT1 (nuclear transport factor 2 like export factor 1)
- ODC1 (ornithine decarboxylase 1)
- PLAU (plasminogen activator, urokinase)
- PRMT1 (protein arginine methyltransferase 1)
- PRNP (prion protein (Kanno blood group))
- PYHIN1 (pyrin and HIN domain family member 1)
- RGS16 (regulator of G protein signaling 16)
- SERPINB5 (serpin family B member 5)
- SERTAD1 (SERTA domain containing 1)
- SFN (stratifin)
- SLC1A5 (solute carrier family 1 member 5)
- SLC2A1 (solute carrier family 2 member 1)
- SLC30A1 (solute carrier family 30 member 1)
- SLC39A14 (solute carrier family 39 member 14)
- SLC43A3 (solute carrier family 43 member 3)
- SMIM3 (small integral membrane protein 3)
- SOCS3 (suppressor of cytokine signaling 3)
- SOD2 (superoxide dismutase 2)
- SPAG9 (sperm associated antigen 9)
- SPP1 (secreted phosphoprotein 1)
- SPRY2 (sprouty RTK signaling antagonist 2)
- SQSTM1 (sequestosome 1)
- TAGLN (transgelin)
- TINAGL1 (tubulointerstitial nephritis antigen like 1)
- TNC (tenascin C)
- TNFAIP3 (TNF alpha induced protein 3)
- TNFAIP6 (TNF alpha induced protein 6)
- TPM2 (tropomyosin 2)
- TUBB2B (tubulin beta 2B class IIb)
- TXN (thioredoxin)
- UCHL1 (ubiquitin C-terminal hydrolase L1)
- VEGFA (vascular endothelial growth factor A)
- VSNL1 (visinin like 1)
- WTAP (WT1 associated protein)
- ZFP36 (ZFP36 zinc finger CCCH-type)
